Organism: Rattus norvegicus
Source: Gene Ontology annotations
Aspect: cellular component
Evidence codes: IDA direct assay

Genes annotated directly (1):
- Sirt2 (sirtuin 2): located in, IDA PMID:17344398

GO term: terminal loop
Portion of myelin-forming Schwann cell consisting of terminal cytoplasmic extensions adhered to the axon at the beginning and end of the myelin sheath.
Identifier: GO:0097456
Synonyms: terminal loop of Schwann cell
Parent terms: is a glial cell projection
